Gene list: NFKBIA
Species: Homo sapiens
Database: Harmonizome dataset Pathway Commons Protein-Protein Interactions
Description: nuclear factor of kappa light polypeptide gene enhancer in B-cells inhibitor, alpha. This gene encodes a member of the NF-kappa-B inhibitor family, which contain multiple ankrin repeat domains. The encoded protein interacts with REL dimers to inhibit NF-kappa-B/REL complexes which are involved in inflammatory responses. The encoded protein moves between the cytoplasm and the nucleus via a nuclear localization signal and CRM1-mediated nuclear export. Mutations in this gene have been found in ectodermal dysplasia anhidrotic with T-cell immunodeficiency autosomal dominant disease. [provided by RefSeq, Aug 2011] (NCBI Entrez Gene Database, 4792)
Link: http://www.ncbi.nlm.nih.gov/gene/4792
Set type: interacting protein
Association: protein-protein associations from low-throughput or high-throughput protein-protein interaction data
Measurement: association by data aggregation

Genes (200):
ABL1, ACTG1, ALPL, ANXA1, ARRB1, ARRB2, ATF4, AURKA, BARD1, BCL10, BTRC, C4BPA, CALM1, CAPN1, CAPN2, CD40, CD40LG, CD7, CDC34, CHUK, CLTC, CLU, COMMD1, COPB2, COPS2,
COPS3, COPS8, CSNK1A1, CSNK2A1, CSNK2B, CTNNA1, CTNNB1, CUL1, DDX3X, DNAJA3, DYNLL1, EIF2AK2, ELP1, ELP3, ERC1, FBXW11, FBXW8, G3BP2, GLG1, GPS1, GRK2, GRK5, GTF2I, HDAC1, HDAC2,
HDAC3, HDAC4, HDAC5, HNRNPA1, HNRNPU, HOXA9, HOXB7, HSPA1L, HSPA4, HSPA5, HSPA8, HSPA9, HSPB1, IKBKB, IKBKE, IKBKG, IKZF4, IL12B, IL12RB1, IL23A, IL23R, INSR, IRAK1, ITPK1, JAK2,
KPNA3, LCK, LPAR1, LPAR2, LPAR3, LYL1, MALT1, MAP3K1, MAP3K14, MAP3K2, MAP3K3, MAP3K8, MAPK1, MAPK11, MAPK14, MAPK3, MCM3, MCM5, MCM7, MED19, NCOR1, NCOR2, NEDD8, NFKB1, NFKB2,
NFKBIB, NFKBIE, NGF, NGFR, NKIRAS1, NKIRAS2, NPLOC4, ONECUT1, PAWR, PCBD1, PIK3R1, PIN1, PIR, POLR2C, POLRMT, POM121, PRKCA, PRKCB, PRKCD, PRKCE, PRKCG, PRKCH, PRKCI, PRKCQ, PRKCZ,
PSMA1, PSMA2, PSMA4, PTPN1, PTPN13, RAN, RBCK1, RBX1, REL, RELA, RELB, RNF31, RNF7, ROCK2, RPL23, RPL30, RPL6, RPS13, RPS27A, RPS27L, RPS3, RPS6KA1, RPS6KA3, RWDD3, SGK1,
SHARPIN, SKP1, SLC25A4, SLC25A5, SOCS3, SPAG9, SPRR3, SQSTM1, SRC, ST7, STAT1, STAT3, SUMO1, SUMO2, SUMO3, SUMO4, SYK, TAF1, TANK, TBK1, TDP2, TGM2, TIMM50, TNF, TNFRSF1A,
TNFSF11, TNIP1, TNIP2, TP53, TRAF1, TRAF2, TRAF6, TUBA1A, TUBA1B, TUBA3C, TUBB, TUBB4A, TYK2, UBA52, UBC, UBE2D1, UBE2D2, UBE2D3, UBE2E3, UBE2L3, UFD1, VCP, XPO1, ZBTB7A, ZNF212
